Organism: Bos taurus
Source: Gene Ontology annotations
Aspect: biological process
Evidence codes: IEA electronic annotation

Genes annotated directly (2):
- DHPS (deoxyhypusine synthase): involved in, IEA
- DOHH (deoxyhypusine hydroxylase): involved in, IEA

GO term: peptidyl-hypusine biosynthetic process
The modification of peptidyl-lysine to form hypusine, peptidyl-N6-(4-amino-2-hydroxybutyl)-L-lysine, an unusual amino acid synthesized post-translationally.
Identifier: GO:0008612
Synonyms: hypusine anabolism; hypusine anabolism from peptidyl-lysine; hypusine biosynthesis; hypusine biosynthetic process; hypusine biosynthetic process from peptidyl-lysine; hypusine formation
Parent terms: is a biosynthetic process; is a protein maturation
